regulation of trophoblast cell migration (GO:1901163)
Homo sapiens, miEAA, GO Annotations indirect mature

microRNAs (26):
hsa-miR-6513-3p, hsa-miR-6735-5p, hsa-miR-4796-3p, hsa-miR-6865-3p, hsa-miR-137-3p, hsa-miR-4282, hsa-miR-514b-5p, hsa-miR-5010-3p, hsa-miR-3152-3p, hsa-miR-6879-5p, hsa-miR-595, hsa-miR-7843-5p, hsa-miR-6879-3p, hsa-miR-539-5p, hsa-miR-4709-3p, hsa-miR-3620-3p, hsa-miR-124-5p, hsa-miR-6802-3p, hsa-miR-4496, hsa-miR-4632-5p, hsa-miR-4311, hsa-miR-513c-5p, hsa-miR-548ah-5p, hsa-miR-4436b-3p, hsa-miR-4255,
hsa-miR-3609
